# noradrenergic neuron differentiation

Organism: Homo sapiens
Source: Harmonizome dataset GO Biological Process Annotations 2023
Set type: biological process
Association: gene-biological process associations from curated gene annotations
Measurement: association by literature curation

The process in which a relatively unspecialized cell acquires specialized features of an noradrenergic neuron, a neuron that secretes noradrenaline. (Gene Ontology, GO_0003357)

Genes (7):
- ASCL1 (achaete-scute family bHLH transcription factor 1)
- HAND2 (heart and neural crest derivatives expressed 2)
- INSM1 (INSM transcriptional repressor 1)
- PHOX2A (paired like homeobox 2A)
- PHOX2B (paired like homeobox 2B)
- SOX11 (SRY-box transcription factor 11)
- SOX4 (SRY-box transcription factor 4)

Link: http://amigo.geneontology.org/amigo/term/GO_0003357
